Placenta cell:Placenta
Homo sapiens, Enrichr library CellMarker Augmented 2021

Set type: marker genes of a cell type
Resource: http://biocc.hrbmu.edu.cn/CellMarker/

Genes (94):
- ADGRG7 (adhesion G protein-coupled receptor G7)
- ALPI (alkaline phosphatase, intestinal)
- APOBEC1 (apolipoprotein B mRNA editing enzyme catalytic subunit 1)
- AQP12A (aquaporin 12A)
- AQP12B (aquaporin 12B)
- ARHGEF16 (Rho guanine nucleotide exchange factor 16)
- ARL14 (ARF like GTPase 14)
- ATOH1 (atonal bHLH transcription factor 1)
- C2orf72 (chromosome 2 open reading frame 72)
- CDH17 (cadherin 17)
- CDX1 (caudal type homeobox 1)
- CDX2 (caudal type homeobox 2)
- CEACAM7 (CEA cell adhesion molecule 7)
- CGN (cingulin)
- CLCA1 (chloride channel accessory 1)
- CLRN3 (clarin 3)
- DDC (dopa decarboxylase)
- DEFA5 (defensin alpha 5)
- DEFA6 (defensin alpha 6)
- DPEP1 (dipeptidase 1)
- EFNA2 (ephrin A2)
- ENTPD8 (ectonucleoside triphosphate diphosphohydrolase 8)
- EPCAM (epithelial cell adhesion molecule)
- EPS8L3 (EPS8 signaling adaptor L3)
- EVX1 (even-skipped homeobox 1)
- FABP1 (fatty acid binding protein 1)
- FGFR4 (fibroblast growth factor receptor 4)
- FOXA2 (forkhead box A2)
- FOXA3 (forkhead box A3)
- GATA6 (GATA binding protein 6)
- GCG (glucagon)
- GUCA2A (guanylate cyclase activator 2A)
- GUCA2B (guanylate cyclase activator 2B)
- HNF1A (HNF1 homeobox A)
- HNF4A (hepatocyte nuclear factor 4 alpha)
- HNF4G (hepatocyte nuclear factor 4 gamma)
- HOXA13 (homeobox A13)
- HOXB5 (homeobox B5)
- HOXB6 (homeobox B6)
- HOXB8 (homeobox B8)
- HOXB9 (homeobox B9)
- HSD11B2 (hydroxysteroid 11-beta dehydrogenase 2)
- IHH (Indian hedgehog signaling molecule)
- ISX (intestine specific homeobox)
- KIF12 (kinesin family member 12)
- KRT20 (keratin 20)
- KRT8 (keratin 8)
- LGALS4 (galectin 4)
- MEP1A (meprin A subunit alpha)
- MISP (mitotic spindle positioning)
- MNX1 (motor neuron and pancreas homeobox 1)
- MS4A12 (membrane spanning 4-domains A12)
- MUC13 (mucin 13, cell surface associated)
- MUC17 (mucin 17, cell surface associated)
- MUC2 (mucin 2, oligomeric mucus/gel-forming)
- MUC3A (mucin 3A, cell surface associated)
- MYO1A (myosin IA)
- NHERF4 (NHERF family PDZ scaffold protein 4)
- NKX2-3 (NK2 homeobox 3)
- NOS2 (nitric oxide synthase 2)
- NOX1 (NADPH oxidase 1)
- NXPE1 (neurexophilin and PC-esterase domain family member 1)
- PDX1 (pancreatic and duodenal homeobox 1)
- PHGR1 (proline, histidine and glycine rich 1)
- PLS1 (plastin 1)
- PNLIPRP2 (pancreatic lipase related protein 2 (gene/pseudogene))
- PPP1R14D (protein phosphatase 1 regulatory inhibitor subunit 14D)
- PRR15 (proline rich 15)
- PYY (peptide YY)
- REG1A (regenerating family member 1 alpha)
- REG1B (regenerating family member 1 beta)
- REG3A (regenerating family member 3 alpha)
- REG4 (regenerating family member 4)
- RETNLB (resistin like beta)
- RFX6 (regulatory factor X6)
- RNF128 (ring finger protein 128)
- RNF186 (ring finger protein 186)
- SI (sucrase-isomaltase)
- SLC26A3 (solute carrier family 26 member 3)
- SLC39A5 (solute carrier family 39 member 5)
- SMPDL3B (sphingomyelin phosphodiesterase acid like 3B)
- SOWAHA (sosondowah ankyrin repeat domain family member A)
- SPINK1 (serine peptidase inhibitor Kazal type 1)
- SPINK4 (serine peptidase inhibitor Kazal type 4)
- TINAG (tubulointerstitial nephritis antigen)
- TM4SF5 (transmembrane 4 L six family member 5)
- TMIGD1 (transmembrane and immunoglobulin domain containing 1)
- TPSG1 (tryptase gamma 1)
- TRIM15 (tripartite motif containing 15)
- TRIM31 (tripartite motif containing 31)
- TSPAN8 (tetraspanin 8)
- UGT1A10 (UDP glucuronosyltransferase family 1 member A10)
- URAD (ureidoimidazoline (2-oxo-4-hydroxy-4-carboxy-5-) decarboxylase)
- USH1C (USH1 protein network component harmonin)
